Transcription factor: Trim32 (tripartite motif-containing 32)
Species: Mus musculus
Database: TransmiR v3, literature

Activated microRNAs (1):
- mmu-let-7: PMID 19269368
